Organism: Homo sapiens
Source: Enrichr library DisGeNET
Set type: genes associated with a disease
Resource: https://www.disgenet.org

Genes (75):
ACE, ACTA2, ADIPOQ, ALB, BTNL2, CALR, CRH, CRP, CSF3, CTLA4, DLEC1, DPM3, ELN, F5, FBN1, FH, FOXE3, GP6, HBB, HLA-B, HLA-DPB1, HLA-DRB1, IL12B, JAK2, KIF1B,
LOX, MAX, MDH2, MEFV, MFAP5, MIR145, MLX, MPL, MYH11, MYH7, MYL2, MYLK, NOS1, NOS2, PLA2G1B, PLA2G2A, PLA2G6, PLAT, PPARG, PRKG1, PRTN3, PTPN22, RET, RNF6, SCN4A,
SDHA, SDHAF2, SDHB, SDHC, SDHD, SERPINA5, SH2B3, SMAD3, TET2, TGFB2, TGFB3, TGFBR1, TGFBR2, THPO, TMEM127, TMEM43, TNNC1, TNNT2, TP53, TRPV1, TSC1, TSC2, VEGFA, VHL, WWOX

Gene set: Chest Pain
